Organism: Homo sapiens
Source: Harmonizome dataset DisGeNET Gene-Phenotype Associations
Set type: phenotype
Association: gene-phenotype associations curated from genetic association studies
Measurement: genetic association by data aggregation from genome-wide association and other genetic association studies

Genes (73):
KLHL41, TTN, PAX1, LAMB2, CRPPA, COL12A1, TRPV4, MYH7, OPA1, RYR1, DPAGT1, GMPPB, FHL1, PYROXD1, SGCA, EYA1, SGCD, GNE, BRAF, SMCHD1, C19orf12, CAPN3, NEB, FLNB, ANO5,
CUL7, KBTBD13, TBX2, SGCB, VCP, ITGA7, GFPT1, MYL2, SQSTM1, MAP3K20, FKRP, TMEM43, LMNA, SGCG, TPM3, DNM1L, SYNE1, EMD, ATP6V0A2, POMT2, PTPN11, PAX3, ALG14, POGLUT1, KCNJ2,
LGI4, RAF1, COLQ, SEPTIN9, OBSL1, TK2, POLG, BIN1, ACTA1, TPM2, CCDC8, HACD1, FRG1, DYSF, FLNA, TRPS1, SPEG, MYPN, PRR12, ALG2, SELENON, SYNE2, TNPO3

Gene set: Winged Scapula
Link: https://www.disgenet.org/browser/0/1/0/C0240953
